Organism: Homo sapiens
Source: DISEASES (Jensen lab), knowledge channel; confidence from 1 to 5

Genes annotated directly (2):
- SAA1 (serum amyloid A1): confidence 3, AmyCo
- SAA2 (serum amyloid A2): confidence 3, AmyCo

Genes annotated directly: confidence 5, MedlinePlus (19):
- STAT3 (signal transducer and activator of transcription 3)
- ATG16L1 (autophagy related 16 like 1)
- SLC22A5 (solute carrier family 22 member 5)
- LRRK2 (leucine rich repeat kinase 2)
- IL23R (interleukin 23 receptor)
- IRF5 (interferon regulatory factor 5)
- IL10RA (interleukin 10 receptor subunit alpha)
- IRGM (immunity related GTPase M)
- MUC2 (mucin 2, oligomeric mucus/gel-forming)
- TYK2 (tyrosine kinase 2)
- SLC22A4 (solute carrier family 22 member 4)
- IL10RB (interleukin 10 receptor subunit beta)
- HLA-DRB1 (major histocompatibility complex, class II, DR beta 1)
- NOD2 (nucleotide binding oligomerization domain containing 2)
- IL12B (interleukin 12B)
- ABCB1 (ATP binding cassette subfamily B member 1)
- IL10 (interleukin 10)
- PTPN2 (protein tyrosine phosphatase non-receptor type 2)
- JAK2 (Janus kinase 2)

Term: inflammatory bowel disease
An intestinal disease characterized by inflammation located in all parts of digestive tract.
Identifier: DOID:0050589
Synonyms: inflammatory bowel diseases
Parent terms: is a gastroenteritis; is a intestinal disease
Child terms with annotated genes: colitis (6); Crohn's disease (14)
